GO term: regulation of aortic smooth muscle cell differentiation
Species: Rattus norvegicus
Database: Gene Ontology annotations
Description: Any process that modulates the frequency, rate or extent of aortic smooth muscle cell differentiation.
Identifier: GO:1904829
Parent terms: is a regulation of vascular associated smooth muscle cell differentiation
Regulates: regulates aortic smooth muscle cell differentiation
Child terms with annotated genes: negative regulation of aortic smooth muscle cell differentiation (1); positive regulation of aortic smooth muscle cell differentiation (4)
Aspect: biological process
Evidence codes: IDA direct assay

Shown not to apply (1):
- Sdc4 (syndecan 4): involved in, IDA PMID:25089138

Further genes annotated to more specific terms (5):
Cth, Efemp2, Mir21, Mir322, Mir322-2
